AC009299.3
Homo sapiens, miEAA, NPInter mature

microRNAs (21):
- hsa-miR-4458
- hsa-miR-1271-3p
- hsa-miR-6088
- hsa-miR-376b-3p
- hsa-miR-5688
- hsa-miR-425-5p
- hsa-miR-378c
- hsa-miR-4770
- hsa-miR-142-3p
- hsa-miR-6835-3p
- hsa-miR-495-3p
- hsa-miR-340-5p
- hsa-miR-4500
- hsa-miR-376a-3p
- hsa-miR-106a-3p
- hsa-miR-376c-3p
- hsa-miR-422a
- hsa-miR-182-3p
- hsa-miR-5590-3p
- hsa-miR-96-5p
- hsa-miR-143-3p
